# PIK3AP1

Organism: Homo sapiens
Source: miEAA, NPInter mature

microRNAs (2):
hsa-miR-92a-1-5p, hsa-miR-106b-3p
